ATENOLOL
Homo sapiens, DGIdb

Targets (35):
- ABCB1 (ATP binding cassette subfamily B member 1): PharmGKB
- ACY3 (aminoacylase 3): PharmGKB
- ADRA2A (adrenoceptor alpha 2A): PharmGKB
- ADRB1 (adrenoceptor beta 1): inhibitor; ChEMBL, DTC, GuideToPharmacology, TEND, TTD, TdgClinicalTrial
- ADRB2 (adrenoceptor beta 2): inhibitor; GuideToPharmacology
- ALDH1A2 (aldehyde dehydrogenase 1 family member A2): PharmGKB
- ARAP1 (ArfGAP with RhoGAP domain, ankyrin repeat and PH domain 1): PharmGKB
- BAX (BCL2 associated X, apoptosis regulator): NCI
- CACNA1C (calcium voltage-gated channel subunit alpha1 C): PharmGKB
- DPYS (dihydropyrimidinase): PharmGKB
- FTO (FTO alpha-ketoglutarate dependent dioxygenase): PharmGKB
- GALNT2 (polypeptide N-acetylgalactosaminyltransferase 2): PharmGKB
- GJA1 (gap junction protein alpha 1): NCI
- GRK4 (G protein-coupled receptor kinase 4): PharmGKB
- KCNH2 (potassium voltage-gated channel subfamily H member 2): PharmGKB
- LDLR (low density lipoprotein receptor): NCI, PharmGKB
- LRRC15 (leucine rich repeat containing 15): PharmGKB
- NR1H3 (nuclear receptor subfamily 1 group H member 3): PharmGKB
- OR10P1 (olfactory receptor family 10 subfamily P member 1): PharmGKB
- PAH (phenylalanine hydroxylase): PharmGKB
- PLA2G4A (phospholipase A2 group IVA): PharmGKB
- PLEKHH2 (pleckstrin homology, MyTH4 and FERM domain containing H2): PharmGKB
- PPARA (peroxisome proliferator activated receptor alpha): PharmGKB
- PRKCB (protein kinase C beta): PharmGKB
- PROX1 (prospero homeobox 1): PharmGKB
- PTGS2 (prostaglandin-endoperoxide synthase 2): PharmGKB
- PTH (parathyroid hormone): NCI
- RRP1B (ribosomal RNA processing 1B): PharmGKB
- SLC25A31 (solute carrier family 25 member 31): PharmGKB
- SLC4A1 (solute carrier family 4 member 1 (Diego blood group)): PharmGKB
- SNX9 (sorting nexin 9): PharmGKB
- STN1 (STN1 subunit of CST complex): PharmGKB
- TBX2 (T-box transcription factor 2): PharmGKB
- TGFB1 (transforming growth factor beta 1): NCI
- ZMAT4 (zinc finger matrin-type 4): PharmGKB
